Gene list: Macropinosome
Species: Homo sapiens
Database: Harmonizome dataset COMPARTMENTS Text-mining Protein Localization Evidence Scores 2025
Description: A membrane-bounded, uncoated intracellular vesicle formed by the process of macropinocytosis. (Gene Ontology, GO_0044354)
Link: http://amigo.geneontology.org/amigo/term/GO:0044354
Set type: cellular component
Association: protein-cellular component associations from automated text-mining of biomedical literature
Measurement: association by text-mining

Genes (1000):
RAB5A, ANKFY1, ARF6, EEA1, CDC42, SNX5, RAB34, LAMP1, PKN1, PIKFYVE, DNM2, AKT1, PIK3CG, EGF, CTBP1, PIK3CA, PIK3CB, CLSTN1, RAB11A, RAB20, RAB21, SRC, PLEKHF2, FBF1, OCRL,
CAV1, RAB8A, PIK3C3, CLTC, RHOA, EPS15, APPL1, CLTCL1, SNX1, WAS, EGFR, PLEK2, PLEK, RAB4A, MTOR, HRAS, ARF1, ARHGAP26, RAB35, CARMIL1, WASL, RHOG, MTMR6, RABGEF1, SNX9,
PLEKHA1, PTEN, INPP5B, NF1, ALS2, DNAH8, USP6NL, BRK1, RABIF, MYH14, MCOLN1, TFRC, SYNGAP1, AMPH, CYRIA, RAB7A, DOCK1, BIN1, TIAM1, PI3, ATG5, ATG7, LAMP2, INPPL1, HCLS1,
CBL, CSF1, RAB10, LGALS3, ULK1, CTTN, PLD2, SNAP91, ABI1, CFL2, ARHGEF26, RABEP1, INPP4B, SNX2, SNX33, WASF2, VPS72, EPN2, RIN1, AXL, CD63, TPCN2, FCGRT, CTSS, RAB13,
NPC1, FN1, CYTH2, INPP5D, DNM1, INPP4A, CTSD, PACC1, PLCD1, DNAJC5, EPN3, CTSB, LGALS8, SLC9A1, CAVIN1, RAB5C, ANXA2, CD209, EZR, TLR4, FLOT1, RNASE1, RAB8B, NRAS, CD44,
CYRIB, TP53, ATG16L1, EHBP1L1, GIT1, MYO5B, RBSN, GAPDH, SLCO6A1, RAB7B, POTEF, ANXA7, SNX18, WDFY2, BECN1, SWAP70, ERVW-1, FDX1, CTSL, ERBB2, EPHA2, CASR, IFNG, CARMIL2, SLC7A11,
CORO1A, CD4, CD8A, INS, RAB27A, MICALL1, RALGDS, ATG13, LRRC8A, PXDNL, MYO1B, WASF1, SPAG9, MAPK3, FBXL15, TFEB, EHD1, MYC, CSF2, SEPTIN6, SYNJ1, SLC11A1, SDC1, RAB5B, ANXA5,
GABARAPL1, GABARAPL2, SPI1, ACTN4, TIMD4, RCC1, DGKZ, VAV1, CSK, TSG101, GOLPH3, RAB3IP, SCARB2, VAMP8, EHD3, NTRK1, SLC1A5, MAPK8IP3, RUBCN, RAB22A, TPCN1, VCL, SYK, CYTH3, RHEB,
SCARB1, FLNA, FIG4, CD46, MTMR9, FZR1, STX3, GTPBP1, FURIN, RB1CC1, PXDN, C1D, ATP12A, ATP4A, GRB2, RAB31, METAP1, CXCR4, ACAP2, UVRAG, TLN1, SNX3, IL1B, TNF, CASP3,
MAP1LC3B, TSC2, SQSTM1, VAV2, RPS6KB1, MCF2, SERPINE2, SEC22B, SEPTIN9, EPS15L1, PLCG1, RALA, CCR5, AGFG1, MYO1E, VAMP3, AHNAK, EPN1, ATG12, SNX32, LDLR, VPS35, CD36, GAS6, IL6,
RASAL3, MYO1F, CCL2, FLOT2, CXADR, RAC2, BTK, ATG3, ITSN1, EEIG2, CSF1R, ASNS, EHD2, STX4, WASHC2C, RAPH1, SNX6, EFNA2, FNBP1, VASP, CALCOCO2, TLN2, VPS4A, LRPAP1, IL2,
CD81, ATP6V1B2, TBC1D2, SLC7A5, SYNJ2, SNCA, CYTH1, CYBB, PDGFRB, NRP1, IQGAP1, MYO1A, CTNNB1, TRIM16, RAB14, EHBP1, ARHGDIA, RAB43, MYO5A, IL4, CIB1, ICAM1, CD86, SCIMP, CARMIL3,
CRK, ARHGEF7, IL10, EHD4, LRRC8D, SYTL1, CIDEB, ROCK1, APPL2, STX17, MROH1, SERPINA4, ARAP1, GP2, CAV2, LYN, VAMP7, ITSN2, SGSM3, RHOC, SH3GL1, MYO5C, CASP1, HSPA8, MAP2K4,
CLEC4M, CLEC7A, LRRK2, SNX8, ARPC2, SLC2A4, RAB27B, ITIH4, VPS26A, SLC38A9, DNAJC6, RAB38, LY75-CD302, ITGB1, OCLN, UBAP2, CCL5, BCL2, ITGAX, CD9, TYRO3, HIF1A, IFNB1, JUN, ASAP1,
PFN1, HSP90AA1, PTK2, ACKR5, HSP90AB1, RAB11FIP3, WIPI2, TLR2, FCGR1A, CD80, GLS2, VPS29, ANXA8L1, SH3KBP1, CALR, CD59, SLC15A4, SNX4, IFI30, BCAR1, FYN, APOE, ARFGAP1, CD47, SLC11A2,
RPIA, ERVFRD-1, SLC2A1, CXCL12, EPS8, EIF2AK4, APP, CANX, ASPG, CD274, PLEKHM2, DAB2, FCGR2A, PFN4, PSD4, ARFIP2, MSN, PFN3, RAB6A, SNAP23, ITGAM, SLC38A2, FSCN1, BRAF, CD82,
RAB3IL1, ARHGAP25, TGFB1, BSG, SMPD1, FLNC, HGS, DIAPH2, VAC14, ST8SIA2, CLCN7, RIGI, SNX7, TLR3, TJP1, MTM1, ARF3, NEXN, MAP1LC3A, IL18, IGF1R, MCOLN2, ACAP1, PIK3R4, PRICKLE1,
CXCL8, TGOLN2, TLR9, PRNP, FLNB, RDX, PICALM, PTGES2, STK11, MTMR2, SH3GL2, CD55, SCIN, RAB24, MFGE8, SNX27, LRRC8C, MTMR4, ARHGAP12, INPP5J, SNX17, JMJD6, PIK3R5, GPR31, EXOC7,
STAT3, GSN, IFITM3, FCGR3B, PHGDH, KCNN4, MAP1S, GFPT1, NGF, RILPL1, SNX21, ERV3-1, SHC3, NOD1, S100A10, WNT3A, SLTM, MAP2K1, LOC124905743, CAV3, TYMS, HDAC6, PREX1, SPMIP8, SSH1,
LDHA, RAB32, FCHO1, MAPK1, FYCO1, SLC6A4, ADGRB1, TBC1D5, TMEM59, LRP6, NF2, GRID1, ATG101, MDM2, PLEKHA3, SEPTIN11, RAB37, SOD1, RHOD, MYD88, VTN, LRRC8E, TXN2, NFKB1, BAIAP2,
CORO2A, PI4KB, CD74, GGA3, ADAP1, BCL2L1, MAP1B, FOLR3, LRRC8B, LOX, ATG4B, SNAP29, FBXO27, SLC3A2, RAB9A, RPTOR, HSPA4, GOLGA2, PECAM1, PRAC1, RAB12, HLA-DMA, CD151, TFE3, TRIP10,
CYFIP2, GFPT2, ARL8B, CCL19, ANXA1, CD40, RALB, BLTP3B, SLIT2, SGK1, MUC1, PRKCSH, IZUMO1R, RAB25, PCSK9, VPS39, RHOB, MRC1, PRKACG, PLCG2, PLEKHF1, IRF3, PRKCA, PRKACB, KRT8,
PIK3R2, PLGRKT, CD163, STAM2, SEPTIN7, ACOD1, LIMK1, GABARAP, TMC6, RAB23, PIK3R1, IGF2R, EEIG1, SOS1, CDH2, VAMP2, SEPTIN3, PRODH, CD276, SDCBP, PARP1, MAPT, FCGR2B, MITF, RGL2,
FOLR2, PRKCZ, USP6, NEDD4, ABI2, CASP9, CALM3, CDH17, ERBB3, RIPK1, KDR, IDO1, CLINT1, PTPRC, SPART, RAB3D, ACLY, ACTN1, SLC15A3, RAP2B, ATG14, RABEP2, WIPF1, OPTN, STAB2,
SMAD4, B3GNT3, GAK, FASN, BST2, GAB2, SEMA3A, HIP1, CLCN5, CDC16, RPE, MPPE1, CYCS, CD2AP, DGKA, SRGAP2, IFNA1, GLUL, MMP9, CD300C, ATG10, ARHGEF6, NOD2, SLC38A7, BDP1,
GOT2, CHMP6, MARCKS, EIF4EBP1, SLC4A7, AP2A1, ACBD3, IQSEC1, SEPTIN1, RAB3A, MAGIX, CALML6, CALML4, CALML3, CALML5, SPHK1, GSK3B, MYO1D, FOLH1, RPS6, PLEKHA2, STX1A, SYT7, GOLGA7, RAB2A,
RAB29, SDC4, TMEM175, RILPL2, DIAPH3, SEPTIN5, CLCN6, CD83, CHAMP1, NHLRC2, CASTOR1, SHH, NUMB, DDR1, TNK2, GAPVD1, BLTP2, MTMR3, ARRB1, CCR7, CD53, NBR1, LNX1, ARF4, RAB1A,
SLIT3, ATP1A4, ARHGAP1, SIRPA, CAVIN2, YKT6, RAB11FIP2, NUMBL, GLB1, TINAGL1, RNASE3, SIGLEC1, ICAM3, RAB36, ATP6V1B1, SLC25A40, CXCL10, PFKM, CD300A, TBK1, EIF2AK3, ADAP2, CLEC4G, PARD6B, ARPC3,
IL13, MRGPRX2, NME3, RIPK2, FGR, RNF7, TLR7, LNP1, RAB3C, EPGN, NEDD9, BCL2L11, CCL3, PROM1, IL1A, PSMD5, BCAT1, MLKL, SLC38A5, ASL, ATM, LRP11, PIP4P1, RIPK3, CAMKK2,
PIK3C2G, CDH5, FNBP1L, ABCA1, DOCK2, PPP2R2A, DEF6, GIPC1, ATG4D, ISG15, HOOK2, TARDBP, FGF7, PI4KA, PIANP, CX3CR1, NLRP3, SUCLG2, HMGB1, HSPA5, MAVS, ABT1, MYO9B, STX6, MAPK8,
SLC16A1, ELMO1, PACSIN2, SEPTIN12, EREG, PPIA, ILK, STEAP1, CLDN1, SEC61A1, ADCY10, APAF1, MAPK14, CD19, SLC6A14, SHMT1, ATP1A3, SCAMP3, IL34, LY96, FCHO2, SLC34A1, NTRK2, ACTA1, VPS28,
WASHC3, HOXA7, CASP8, LGALS9, CYTH4, EIF2AK2, CGAS, PRKCG, ACE2, BIRC5, TSPAN7, NECTIN1, NEK3, STX2, RPS6KB2, VPS33A, CLDN7, HIP1R, SCD, LGALS4, CD300LF, ABCB1, CSNK1E, FGD4, TNFRSF1A,
RASAL1, TSPAN6, VCAM1, AGER, DCTN1, ULK2, VCP, BAX, PLAUR, ATG2A, CLEC6A, CHMP4B, CLTA, PSAT1, NAV1, WASHC5, ALS2CL, CLCN4, LANCL1, CAVIN4, EVA1A, MTHFD2, CTLA4, ITGAE, RNASE8,
ANKHD1, FGF10, ASS1, H2BC21, FGF17, IDO2, FGF18, BACE1, TK2, RAB1B, ATP6V1A, CORO7-PAM16, STAB1, FGF5, CT45A7, RAI14, WDFY3, CTNND1, ANXA6, KREMEN1, HSPB3, WIPI1, PREX2, CXCL1, LMNA,
CCR2, NAIP, ARRB2, STAT1, DIAPH1, CDK1, CDK5, USP32, PLEKHM1, MAPK9, GAP43, TBC1D2B, PKM, TCHP, VPS4B, TRAT1, PMCH, FGFR1, FGF22, ABCG2, FGF16, VPS36, FGF6, LCK, ZFYVE21,
ABL1, FGF20, IL31RA, CLCN3, OSBPL1A, PIP5K1C, ASGR1, GBA1, HBEGF, FGF13, FGF3, PROC, LACRT, NCKAP1, SLC9A7, AFDN, FASLG, SH3BP4, TGFA, RICTOR, AP2M1, SEPTIN14, RCC1L, APOB, RNF103-CHMP3,
ESX1, FUCA2, TAC4, MMP2, MMP14, MAP4K4, RAB11FIP1, WASHC1, ZNF395, CCZ1B, IRGM, AHSG, FGF9, SLC10A2, KEAP1, PDCD6IP, WASHC4, HSPA14, CHMP2A, PTPN21, RTKN, ARHGEF2, MRC2, AXIN1, ARL4A,
SUCO, ITGB3, CORO1B, EXT2, SESN2, NCK1, FLT3LG, FGF4, SORT1, PAK4, DKK3, SH2D3C, FGF8, NOSTRIN, GGPS1, MTHFD2L, THY1, L1CAM, CLEC9A, LCORL, NCF4, BAG3, DNAJB7, KRT19, CCL4,
SLC9A3, RASIP1, MVP, HCK, SHMT2, IDH1, PIK3C2B, SPG11, ANK2, GPT2, HSPB2, MPZ, PTGS2, CD207, CDKN2A, SLC1A4, ANTXR1, TMPRSS2, EPS8L3, HDAC9, HSPB1, TIGAR, HSPD1, EPHA1, EXT1,
SNAI1, LTF, TBC1D15, G3BP1, CDK4, CFTR, NLRC4, ANKRD46, VPS18, CAPN6, CDHR2, CD37, SLAMF1, ITGA3, PTPMT1, PDCD6, IFIH1, UBAP1, STX1B, SOS2, THBS1, ATG9A, ZFYVE1, VTI1B, OSBP
